Organism: Homo sapiens
Source: Harmonizome dataset GeneSigDB Published Gene Signatures
Set type: PubMedID
Association: gene-PubMedID associations by PubMedID of publication reporting gene signature
Measurement: association by data aggregation

Genes (38):
- ATF3 (activating transcription factor 3)
- BNC1 (basonuclin zinc finger protein 1)
- CCN1 (cellular communication network factor 1)
- CCND2 (cyclin D2)
- CDC123 (cell division cycle 123)
- CDH3 (cadherin 3)
- CDKN1A (cyclin dependent kinase inhibitor 1A)
- COL16A1 (collagen type XVI alpha 1 chain)
- COL7A1 (collagen type VII alpha 1 chain)
- CSRP2 (cysteine and glycine rich protein 2)
- CSTA (cystatin A)
- DST (dystonin)
- EMP1 (epithelial membrane protein 1)
- FAT2 (FAT atypical cadherin 2)
- FBN2 (fibrillin 2)
- FGF11 (fibroblast growth factor 11)
- GADD45A (growth arrest and DNA damage inducible alpha)
- GJA1 (gap junction protein alpha 1)
- GPC1 (glypican 1)
- ID3 (inhibitor of DNA binding 3)
- IGFBP7 (insulin like growth factor binding protein 7)
- IL1B (interleukin 1 beta)
- KRT4 (keratin 4)
- KRT6B (keratin 6B)
- LGALS7 (galectin 7)
- MED24 (mediator complex subunit 24)
- MT1B (metallothionein 1B)
- MT1G (metallothionein 1G)
- MT3 (metallothionein 3)
- PTP4A1 (protein tyrosine phosphatase 4A1)
- S100A2 (S100 calcium binding protein A2)
- S100A9 (S100 calcium binding protein A9)
- SERPINB8 (serpin family B member 8)
- SFN (stratifin)
- SOX15 (SRY-box transcription factor 15)
- SPARC (secreted protein acidic and cysteine rich)
- TFPI2 (tissue factor pathway inhibitor 2)
- TP63 (tumor protein p63)

Set: 15305381-TableII
Study: PMID:15305381
Link: http://genesigdb.org/genesigdb/signaturedetail.jsp?signatureId=15305381-TableII
